Organism: Rattus norvegicus
Source: Rat Genome Database disease ontology annotations
Evidence codes: ISO sequence orthology

Genes annotated directly (1):
- Dzip1 (DAZ interacting zinc finger protein 1): ISO from CTD; ISO from OMIM

Disease: Myxomatous Mitral Valve Prolapse 3
Identifier: DOID:9007938
Synonyms: MITRAL VALVE PROLAPSE 3; MMVP3; MVP3
Parent terms: is a mitral valve prolapse
